vesicle organization (GO:0016050)
Danio rerio, FishEnrichr library GO Biological Process 2018

Set type: genes annotated to a Gene Ontology biological process

Genes (50):
stx3a, stx10, syt5b, stx19, stx16, als2a, snap29, stx7l, stx17, snap25a, syt11b, snap47, sar1ab, gosr1, vamp7, pi4k2a, syt17, sytl4, syt11a, sytl3, syt10, stx12l, syt5a, spast, syt14a,
syt1b, stx8, syt15, syt16, syt14b, syt1a, pi4k2b, sytl5, stx12, sytl1, snx1b, stx11b, snx1a, sqstm1, syt13, usp8, stx2a, syt9a, stx2b, ist1, snap25b, syt9b, stx11a, washc4, stx6
